Organism: Homo sapiens
Source: Harmonizome dataset GeneRIF Biological Term Annotations
Set type: biological term
Association: gene-biological term associations from literature-supported statements describing functions of genes
Measurement: association by literature curation

Genes (7):
CALCA, CXCL8, EPO, MMP1, MMP14, MMP2, VEGFA

Gene list: exudate
